# Spotty hyperpigmentation

Organism: Homo sapiens
Source: Human Phenotype Ontology gene annotations

Genes with this phenotype in their diseases (9):
- BANF1 (barrier to autointegration nuclear assembly factor 1): Nestor-Guillermo progeria syndrome (OMIM:614008, 2/2)
- CRIPT (CXXC repeat containing interactor of PDZ3 domain): Rothmund-Thomson syndrome type 3 (OMIM:615789)
- FERMT1 (FERM domain containing kindlin 1): Kindler syndrome (OMIM:173650)
- KRT14 (keratin 14): Autosomal dominant generalized epidermolysis bullosa simplex, intermediate form (ORPHA:79399, frequent)
- KRT5 (keratin 5): Epidermolysis bullosa simplex with circinate migratory erythema (ORPHA:158681, frequent); Autosomal dominant generalized epidermolysis bullosa simplex, intermediate form (ORPHA:79399, frequent)
- LYST (lysosomal trafficking regulator): Chédiak-Higashi syndrome (ORPHA:167, very rare)
- PDE11A (phosphodiesterase 11A): Carney complex (ORPHA:1359, frequent)
- PRKAR1A (protein kinase cAMP-dependent type I regulatory subunit alpha): Carney complex (ORPHA:1359, frequent)
- SRD5A3 (steroid 5 alpha-reductase 3): SRD5A3-CDG (ORPHA:324737, occasional)

Identifier: HP:0005585
Synonyms: Patchy hyperpigmentation; Spotty increased pigmentation
Parent terms: is a Irregular hyperpigmentation
